Organism: Homo sapiens
Source: miEAA, NPInter precursor

microRNAs (2):
hsa-mir-150, hsa-mir-6766

microRNA set: RP11-453E17.1
